Disease: neurohypophyseal diabetes insipidus
Species: Xenopus laevis
Database: Alliance of Genome Resources disease annotations
Description: A central diabetes insipidus that is characterized by polyuria and polydipsia due to a deficiency in vasopressin synthesis and that has material basis in heterozygous mutation in the arginine vasopressin gene (AVP) on chromosome 20p13.
Identifier: DOID:12388
Synonyms: CDI; diabetes insipidus cranial type; Diabetes Insipidus, Neurohypophyseal Type; Diabetes Insipidus Primary Central; Diabetes Insipidus Secondary To Vasopressin Deficiency; Neurogenic Diabetes Insipidus
Parent terms: is a autosomal dominant disease; is a central diabetes insipidus; is a pancreas disease
Evidence codes: IEA electronic annotation

Associated genes (2):
- avp.L (arginine vasopressin L homeolog): implicated via orthology, IEA based on AVP (Hsa)
- avp.S (arginine vasopressin S homeolog): implicated via orthology, IEA based on AVP (Hsa)
